HPO Gene-Disease Associations
Organism: Homo sapiens
Source: Harmonizome
Phenotype-causing gene mutations of human phenotypes from disease knowledgebases

SF3B4, WNT3 (gastroschisis; OMIM mapping confirmed by DO. [SN]. (Human Disease Ontology, DOID_11044))
GDF5, IHH, NOG, PCNT, PTDSS1, TFAP2B (synostosis involving digits)
NF1 (plexiform neurofibroma)
FBLN1, FGF9, SALL1 (synostosis involving metatarsal bones)
SDHA, SDHAF1 (progressive leukoencephalopathy; Leukoencephalopathy that gets more severe with time. (Human Phenotype Ontology, HP_0006980))
INVS, WDR19 (chronic tubulointerstitial nephritis; Chronic inflammation of the kidney affecting the interstitium of the kidneys surrounding the tubules. (Human Phenotype Ontology, HP_0004743))
FLNA (anteriorly placed odontoid process; Anterior mislocalization of the dens of the axis. (Human Phenotype Ontology, HP_0004608))
CHRNG (absence of labia majora)
MYO5A, RAB27A (accumulation of melanosomes in melanocytes)
HTRA1, SPAST, TBX6 (low back pain; An unpleasant sensation characterized by physical discomfort (such as pricking, throbbing, or aching) localized to the lower back. (Human Phenotype Ontology, HP_0003419))
ADAMTS2 (gingival hyperkeratosis; Hyperkeratosis of the gingiva. (Human Phenotype Ontology, HP_0000222))
CCN6 (enlarged metacarpophalangeal joints)
APOB, CYP27A1, EPHX2, LDLR, LPL, TTPA (cyst of the eyelid)
SUMF1 (rapid neurologic deterioration)
FRAS1, FREM2, GRIP1 (cryptophthalmos; Cryptophthalmos is a condition of total absence of eyelids and the skin of forehead is continuous with that of cheek, in which the eyeball is completely concealed by the skin, which is stretched over the orbital cavity. (Human Phenotype Ontology, HP_0001126))
COL10A1 (osteosclerosis of ribs; Osteosclerosis of ribs (increased density related to increased bone mass). (Human Phenotype Ontology, HP_0006634))
CYP27A1, LMNB1, NOTCH3, SOD1 (pseudobulbar paralysis)
ACP5, AIRE, NBN, NLRP1, PLCG2, SLX4 (vitiligo; A disorder consisting of areas of macular depigmentation, commonly on extensor aspects of extremities, on the face or neck, and in skin folds. Age of onset is often in young adulthood and the condition tends to progress gradually with lesions enlarging and extending until a quiescent state is reached. (Experimental Factor Ontology, EFO_0004208))
SMARCA2 (unilateral narrow palpebral fissure; A fixed reduction in the vertical distance between the upper and lower eyelids with short palpebral fissures on one side only. (Human Phenotype Ontology, HP_0007946))
RAB28 (foveal hyperpigmentation; Increased amount of pigmentation in the fovea centralis. (Human Phenotype Ontology, HP_0008001))
ATP2A2, PTCH1, PTCH2, SUFU (palmar pits)
WNT7A (anteriorly displaced genitalia)
GNPTAB (abnormality of the humeral heads)
HOXD13 (patent urachus; Persistence of the urachal canal resulting in a canal between the bladder and the umbilicus. (Human Phenotype Ontology, HP_0010479))
RFX6 (abnormality of the jejunum; An abnormality of the jejunum, i.e., of the middle section of the small intestine. (Human Phenotype Ontology, HP_0005265))
RNF170 (gait instability, worse in the dark)
EZH2, FLT4, PTEN, SOX18 (hydrocele testis)
COL2A1 (delayed calcaneal ossification; Delayed maturation and calcification of the calcaneus. (Human Phenotype Ontology, HP_0008142))
PAH (maternal hyperphenylalaninemia; A medical history of exposure during the fetal period to hyperphenylalaninemia because the mother had phenylketonuria with inadequate control during pregnancy. (Human Phenotype Ontology, HP_0100610))
CREB1 (histiocytoma; A neoplasm consisting of histiocytes. Forms include BENIGN FIBROUS HISTIOCYTOMA; and MALIGNANT FIBROUS HISTIOCYTOMA (MeSH) (Experimental Factor Ontology, EFO_0005561))
